Organism: Homo sapiens
Source: Harmonizome dataset HMDB Metabolites of Enzymes
Set type: metabolite
Association: protein-metabolite associations by manual literature curation
Measurement: association by literature curation

Genes (34):
- MGLL (monoglyceride lipase)
- CETP (cholesteryl ester transfer protein)
- MOGAT1 (monoacylglycerol O-acyltransferase 1)
- CPT1A (carnitine palmitoyltransferase 1A)
- APOA4 (apolipoprotein A4)
- PNPLA4 (patatin like domain 4, phospholipase and triacylglycerol lipase)
- CEL (carboxyl ester lipase)
- MOGAT3 (monoacylglycerol O-acyltransferase 3)
- APOB (apolipoprotein B)
- APOE (apolipoprotein E)
- PNLIPRP1 (pancreatic lipase related protein 1)
- MTTP (microsomal triglyceride transfer protein)
- CD36 (CD36 molecule (CD36 blood group))
- LIPC (lipase C, hepatic type)
- LIPF (lipase F, gastric type)
- PNLIP (pancreatic lipase)
- LIPG (lipase G, endothelial type)
- DGAT1 (diacylglycerol O-acyltransferase 1)
- CES1 (carboxylesterase 1)
- SLC27A1 (solute carrier family 27 member 1)
- CPT2 (carnitine palmitoyltransferase 2)
- P4HB (prolyl 4-hydroxylase subunit beta)
- APOC3 (apolipoprotein C3)
- PLB1 (phospholipase B1)
- LIPE (lipase E, hormone sensitive type)
- MOGAT2 (monoacylglycerol O-acyltransferase 2)
- CPT1B (carnitine palmitoyltransferase 1B)
- DGAT2 (diacylglycerol O-acyltransferase 2)
- PNPLA3 (patatin like domain 3, 1-acylglycerol-3-phosphate O-acyltransferase)
- APOA1 (apolipoprotein A1)
- APOA5 (apolipoprotein A5)
- LIPA (lipase A, lysosomal acid type)
- PNLIPRP2 (pancreatic lipase related protein 2 (gene/pseudogene))
- LPL (lipoprotein lipase)

Set: TG(20:3n6/16:0/o-18:0)
Link: http://www.hmdb.ca/metabolites/HMDB53688
